microRNA set: NONHSAG027757
Species: Homo sapiens
Database: miEAA, NPInter mature

microRNAs (2):
hsa-miR-192-3p hsa-miR-215-5p
